tyrphostin AG 1478
Homo sapiens, Harmonizome dataset CTD Gene-Chemical Interactions

A member of the class of quinazolines that is quinazoline substituted by methoxy groups at positions 6 and 7 and a (3-chlorophenyl)nitrilo group at position 4. It acts as an epidermal growth factor receptor antagonist. (Chemical Entities of Biological Interest Ontology, CHEBI_75404)

Link: http://ctdbase.org/detail.go?type=chem&acc=C101044
Set type: chemical
Association: gene-chemical associations by manual literature curation
Measurement: association by literature curation

Genes (82):
ADRB1 AGT AKT1 ALB ALOX5 AR AREG ATF1 ATP1A2 BAX BCL2L1 BIRC5 CASP3 CCNE1 CDKN1A CREB1 CSF2 CTNNB1 CXCL8 CYLD EDN1 EGF EGFR EGR1 ESR1
F11R FLT1 FOS FOSB FOXO3 FSHB GCLC GNAQ GPER1 HBEGF HMOX1 HTR2B IL6 IVL JAG1 JAK3 JUN KLK3 KRT1 KRT10 LHB MAP2K1 MAP2K2 MAPK1 MAPK14
MAPK3 MAPK8 MCL1 MMP1 MMP2 MMP9 MTOR MUC5AC NFE2L2 NFKBIA NOS3 NOTCH1 NPPA NTS PCNA PLA2G4A PRKCA PRKCD PTGS2 RB1 SHC1 SLC1A2 SRC STAT3 STAT5B
TAC1 TFAP2A TGFA TNF TP53 TRPV1 VEGFA
